# neuritis

Organism: Mus musculus
Source: Alliance of Genome Resources disease annotations
Evidence codes: IEA electronic annotation

A general term indicating inflammation of a peripheral or cranial nerve. Clinical manifestation may include PAIN; PARESTHESIAS; PARESIS; or HYPESTHESIA.

Associated genes (36):
- Ptgs1 (prostaglandin-endoperoxide synthase 1): marker via orthology, IEA based on Ptgs1 (Rno)
- Mmp7 (matrix metallopeptidase 7): marker via orthology, IEA based on Mmp7 (Rno)
- Cd59b (CD59b antigen): marker via orthology, IEA based on Cd59b (Rno)
- Tlr4 (toll-like receptor 4): marker via orthology, IEA based on Tlr4 (Rno)
- Dhodh (dihydroorotate dehydrogenase): implicated via orthology, IEA based on Dhodh (Rno)
- Rhoa (ras homolog family member A): marker via orthology, IEA based on Rhoa (Rno)
- App (amyloid beta precursor protein): implicated via orthology, IEA based on App (Rno)
- Hmgcr (3-hydroxy-3-methylglutaryl-Coenzyme A reductase): implicated via orthology, IEA based on Hmgcr (Rno)
- Havcr2 (hepatitis A virus cellular receptor 2): marker via orthology, IEA based on Havcr2 (Rno)
- Dcc (DCC netrin 1 receptor): marker via orthology, IEA based on Dcc (Rno)
- Cd40 (CD40 antigen): marker via orthology, IEA based on Cd40 (Rno)
- Cx3cl1 (C-X3-C motif chemokine ligand 1): marker via orthology, IEA based on Cx3cl1 (Rno)
- Ifnb1 (interferon beta 1, fibroblast): implicated via orthology, IEA based on Ifnb1 (Rno)
- Tnf (tumor necrosis factor): marker via orthology, IEA based on Tnf (Rno)
- Cav1 (caveolin 1, caveolae protein): marker via orthology, IEA based on Cav1 (Rno)
- Epas1 (endothelial PAS domain protein 1): marker via orthology, IEA based on Epas1 (Rno)
- Anxa1 (annexin A1): marker via orthology, IEA based on Anxa1 (Rno)
- Cx3cr1 (C-X3-C motif chemokine receptor 1): marker via orthology, IEA based on Cx3cr1 (Rno)
- Nos2 (nitric oxide synthase 2, inducible): marker via orthology, IEA based on Nos2 (Rno)
- Ptgs2 (prostaglandin-endoperoxide synthase 2): marker via orthology, IEA based on Ptgs2 (Rno)
- Mmp9 (matrix metallopeptidase 9): marker via orthology, IEA based on Mmp9 (Rno)
- Cd59a (CD59a antigen): marker via orthology, IEA based on Cd59b (Rno)
- Il1b (interleukin 1 beta): marker via orthology, IEA based on Il1b (Rno)
- Il5 (interleukin 5): implicated via orthology, IEA based on Il5 (Rno)
- Epo (erythropoietin): marker via orthology, IEA based on Epo (Rno)
- Trem1 (triggering receptor expressed on myeloid cells 1): implicated via orthology, IEA based on Trem1 (Rno) | marker via orthology, IEA based on Trem1 (Rno)
- Il17a (interleukin 17A): marker via orthology, IEA based on Il17a (Rno)
- Hif1a (hypoxia inducible factor 1, alpha subunit): marker via orthology, IEA based on Hif1a (Rno)
- Spp1 (secreted phosphoprotein 1): implicated via orthology, IEA based on Spp1 (Rno)
- Aif1 (allograft inflammatory factor 1): marker via orthology, IEA based on Aif1 (Rno)
- Tlr2 (toll-like receptor 2): marker via orthology, IEA based on Tlr2 (Rno)
- Foxp3 (forkhead box P3): marker via orthology, IEA based on Foxp3 (Rno)
- Cd14 (CD14 antigen): marker via orthology, IEA based on Cd14 (Rno)
- Tlr9 (toll-like receptor 9): marker via orthology, IEA based on Tlr9 (Rno)
- Cd28 (CD28 antigen): implicated via orthology, IEA based on Cd28 (Rno)
- Cd40lg (CD40 ligand): marker via orthology, IEA based on Cd40lg (Rno)

Further genes annotated to more specific terms (135):
Abcc8, Abcc9, Agt, Akap12, Amigo3, Apoa1, Apoe, Bag1, Bdkrb1, Bdkrb2, Bdnf, Bloc1s2, C3, Ca3, Cacna1d, Cacna1h, Cacna1i, Capn1, Capn2, Casp12, Casp3, Casp7, Casp8, Cat, Ccl2,
Ccl5, Cdkn1b, Cers2, Cnr2, Comp, Crcp, Creb1, Crh, Crlf2, Cyp11a1, Cyp17a1, Dbn1, Egfr, Elavl4, Erbb2, Erbb3, Erbb4, Fas, Fgfr1, Fto, Fubp1, Gc, Gch1, Gdnf, Gfra1,
Gfra3, Gpx3, Grin1, Grin2b, Gsk3b, Hgf, Hmgb1, Hmox1, Hrh3, Hsd3b1, Icam1, Il10, Il1rn, Il6, Il6ra, Jak1, Jam3, Jun, Kars1, Kcnc4, Kcnj11, Kcnj8, Lamp2, Lrp1, Mag,
Map2, Mc4r, Mpz, Mt1, Mt2, Mt3, Mtor, Myh4, Nefh, Nefl, Nefm, Nf1, Nfkbia, Ngfr, Nlgn2, Nlgn3, Nmnat1, Nos1ap, Npy, Nrg1, Nts, Oprl1, Oprm1, Pcna, Pcsk5,
Pdgfra, Pdgfrb, Plat, Plau, Pmp22, Ppargc1a, Ptafr, Ptn, Qars1, Ran, Ranbp1, Rangap1, Rchy1, Reg3b, Rgma, Rgs3, Rgs4, Rpsa, Scn10a, Septin9, Serpine1, Serpinf1, Sigmar1, Slc17a7, Slc17a8,
Snw1, Sod1, Sox2, Src, Timp3, Tnfrsf1a, Tnfrsf1b, Trpv1, Tslp, Ttr

Identifier: DOID:1803
Synonyms: neuritides; Peripheral Neuritides; Peripheral Neuritis; Polyneuritides; Polyneuritis; Sensory Neuritides
Parent terms: is a peripheral nervous system disease; is a neuropathy; is a Inflammation
Child terms with annotated genes: mononeuritis (140); brachial plexus neuritis (1)
